Starmerella bacillaris: curated Gene Ontology annotations
Source: UniProt-GOA
Evidence codes: ISS sequence or structural similarity

mitochondrial inner membrane (cellular component, GO:0005743)
- COB (Cytochrome b): located in, ISS
